DIRAS1 (Homo sapiens): relations recorded in MSigDB transcription factor motif sets

DIRAS1 has its expression controlled by BACH1; BACH2; ESRRA; JUN; MEF2A; NFE2; SF1; TBP.